Organism: Xenopus tropicalis
Source: Gene Ontology annotations
Aspect: biological process
Evidence codes: IEA electronic annotation

Genes annotated directly: acts upstream of or within, IEA (6):
f2rl2 f2rl1 f2rl3 LOC100490589 LOC100492943 f2r

GO term: thrombin-activated receptor signaling pathway
A G protein-coupled receptor signaling pathway initiated by thrombin binding to its receptor on the surface of a target cell, and ending with the regulation of a downstream cellular process.
Identifier: GO:0070493
Synonyms: thrombin receptor signaling pathway; thrombin receptor signalling pathway
Parent terms: is a G protein-coupled receptor signaling pathway
